Organism: Mus musculus
Source: miEAA, GO Annotations indirect mature

microRNAs (4):
mmu-miR-3074-1-3p, mmu-miR-669a-3-3p, mmu-miR-669a-3p, mmu-miR-669o-3p

microRNA set: regulation of interleukin-10 production (GO:0032653)
